melanosome
Gallus gallus, Gene Ontology annotations

A tissue-specific, membrane-bounded cytoplasmic organelle within which melanin pigments are synthesized and stored. Melanosomes are synthesized in melanocyte cells.

Identifier: GO:0042470
Parent terms: is a pigment granule
Child terms with annotated genes: melanosome membrane (17); melanosome lumen (1)
Aspect: cellular component
Evidence codes: IBA biological aspect of ancestor; IEA electronic annotation; IMP mutant phenotype; ISS sequence or structural similarity

Genes annotated directly (11):
- OCA2 (OCA2 melanosomal transmembrane protein): is active in, IEA
- TYR (tyrosinase): is active in, IBA | located in, ISS; IEA
- MLANA (melan-A): is active in, IBA | located in, IEA
- ATP6V0A1 (ATPase H+ transporting V0 subunit a1): located in, IEA; ISS
- DCT (dopachrome tautomerase): is active in, IBA | located in, IEA; ISS
- TYRP1 (tyrosinase related protein 1): is active in, IBA | located in, IEA; ISS
- PMEL (premelanosome protein): is active in, IBA | located in, IMP PMID:1924173; IEA
- RAB32 (RAB32, member RAS oncogene family): is active in, IBA | located in, IEA
- MREG (melanoregulin): is active in, IBA | located in, IEA
- TFRC (transferrin receptor): located in, IEA; ISS
- ITGB1 (integrin subunit beta 1): located in, IEA; ISS

Genes annotated directly: located in, IEA (25):
PDIA4, GPR143, MYO7A, NCSTN, LOC107050717, CAPG, RAB38, SLC24A5, LAMP1, CNP, ITGB3, CTNS, HPS4, CD63, SLC1A4, A0A8V0ZS95, MFSD12, DNAJC5, ATP6V1B2, ANKRD27, ANXA6, RAB35, GCHFR, RAB17, SGSM2

Genes annotated directly: located in, ISS; IEA (7):
HSP90AA1, HSP90AB1, HSPA5, PDIA3, PPIB, RAB2A, SEC22B

Further genes annotated to more specific terms (8):
TPCN2, ABCB6, DTNBP1, TH, SLC45A2, BACE2, ATP7A, CANX
